microRNA set: SLC17A8
Species: Homo sapiens
Database: miEAA, miRTarBase mature

microRNAs (1):
- hsa-miR-100-5p
